# amyloidosis, hereditary systemic 6

Organism: Homo sapiens
Source: GenCC gene-disease validity submissions

Genes (1):
- B2M (beta-2-microglobulin): limited (autosomal dominant, ClinGen) PMID:22693999 PMID:35575118

Identifier: MONDO:0971010
